ZNF587B (zinc finger protein 587B)
Homo sapiens, ChEA3 tissue library, prostate

Content: genes co-expressed with the factor in samples of this tissue

Co-expressed genes (300):
ZNF814, SHPRH, ZNF562, TVP23C, GK5, ZNF587, NPIPB4, AC092881.1, ZNF841, ARID1B, SMAD2, ATXN3, N4BP2L2, ZNF586, LRRTM2, ZNF493, NKTR, CFLAR, ZNF875, PAPPA, NOTCH2NLA, PBOV1, MPV17L, ARL17B, INTS6,
HOOK3, ZNF552, CCDC125, PHC3, SMG1, ZNF417, AKR1B15, AGO3, STAG3, INO80D, CATSPER2, RP11-437B10.1, ZNF33A, MDM4, ZNF891, AC073333.1, AC009060.1, ENOSF1, SMG1P7, RP11-124L9.2, RP11-347C12.1, POU5F2, RP11-188C12.2, REV3L, ERVW-1,
RGPD5, CARINH, RGPD6, LRP2BP, MBD5, PFN1P2, FARP1, TAB3, RP11-1023L17.1, CSPG4P12, POLR2J3, ZNF26, MLYCD, AL136097.1, RBM47, RP11-226E21.4, TET2, B4GALNT2, TAS2R30, LHFPL5, SLC22A5, PRSS48, SPATA31G1, SMG1P1, MPDZ,
UBN2, ZNF577, HLA-DQA1, MFSD1P1, RP11-274B21.1, WDR27, EXOSC6, ZNF507, DDX17, ANKRD36, DPY19L3, AMN1, TNRC6B, ACOT11, LRRN3, RP11-1264N5.1, MED28, GTF2IRD2, ZNF506, FGF13, FAM241A, ZFP14, PLEKHA5, LRCH3, CC2D2A,
WTIP, ZBTB20, NME9, GCC2, FBXL20, CNKSR3, PSMG4, ZNF667, ZNF233, SECISBP2, RP11-10O17.1, DIP2C-AS1, ZNF333, ABCA5, ZNF621, AAK1, ABI2, SPDYE16, HSPD1P11, SLC25A27, AC074141.3, LRRC37A3, HELB, PDE6A, REL,
ZNF445, LPP, UTRN, ZNF431, AC109486.1, BAZ2B, GOLGA2P5, TSHZ2, UNC80, ANKLE1, OLA1P3, SLC27A5, CPLANE1, OGG1, C12orf76, SPDYA, TIGD1, AP000347.2, AL023806.1, ZNF708, RORA, CYB5R4, CFAP70, NEDD4, ZNF571,
GOLGB1, FAM221A, ZNF277, TXLNGY, CEP43, GPATCH2L, TEX9, RP11-9J18.1, KLRD1, ZNF470, ALG11, ZNF432, CFAP44, PLA2R1, BRWD1, SMG1P3, NOPCHAP1, FAM47E, RUFY3, DPY19L2P2, UBAP1L, USF3, AC010240.2, CA5B, ARIH1,
ATXN1, ICA1L, ZNF440, DYNAP, CLN5, PCDHGA8, ZNF559-ZNF177, TSSC2, ACSM2A, THADA, WDR93, MYO9A, SPATA6L, GOLGA4, ATXN7, ELK4, ZMAT1, KYNU, ZNF483, ZNF793, ZNF549, ZNF528, SPDYE10, SORBS2, APOL4,
ZNF519, RSKR, NIBAN3, BRAF, TTC3, KANSL1, AL596220.1, GRK3, ARHGEF38, NPAP1, BBIP1, ZNF224, C4BPB, SLC60A2, AF111168.1, ALPK1, AC017081.1, AC017081.3, POC1B, AC006116.20, ZNF37BP, ZNF283, COA1, FAM227A, ZNF551,
MYORG, CDKL5, ATXN2, KRABD5, CRYBB2P1, UNC5C, RP11-22B10.3, SPDYE15, C2CD3, ZNF33B, CCSER1, ECHDC2, RP11-455G16.1, ZNF235, WDPCP, OGT, DMAC2L, AHI1, ZNF37A, ZNF280D, FSIP2, MRTFB, ZNF439, NFIB, ATP9B,
RPAP2, TMEM212, MAGI2, ZNF790, FBXL2, ABCA9, ZSCAN30, CHD2, ARL17A, EFCAB13, HERC2P9, C8orf34, LONRF2, RGPD8, PIAS2, GPR18, RP11-667K14.8, SLC35E3, TYW5, BMS1P1, YAF2, TTC7B, BLTP1, PRR34, PARD3B,
ALG13, EFHC1, ALMS1, ASPA, CECR7, KANSL1L, PCSK7, ATM, VMP1, KLF8, STK33, CACNB4, GALR1, AFF1, RASGEF1B, TPH2, ACSM2B, KIR3DX1, LINC02898, RALGAPA1, TCAF2, KLHL6, SBF2, SYTL4, ZNF354B
